# negative regulation of cation transmembrane transport

Organism: Macaca mulatta
Source: Gene Ontology annotations
Aspect: biological process
Evidence codes: IEA electronic annotation

Any process that stops, prevents or reduces the frequency, rate or extent of cation transmembrane transport.

Genes annotated directly (1):
- MMP9 (matrix metallopeptidase 9): involved in, IEA

Further genes annotated to more specific terms (21):
PCSK9, COMMD1, OSR1, HAMP, KCNE5, NEDD4, CALM3, MCUB, EPO, ISCU, YWHAE, KCNE3, NEDD4L, KCNH2, FKBP1B, UCP2, SESTD1, STK39, SLC30A1, WWP2, CBARP

Identifier: GO:1904063
Synonyms: down regulation of cation transmembrane transport; down-regulation of cation transmembrane transport; downregulation of cation transmembrane transport
Parent terms: is a negative regulation of monoatomic ion transmembrane transport; is a regulation of monoatomic cation transmembrane transport
Regulates: negatively regulates monoatomic cation transmembrane transport
Child terms with annotated genes: negative regulation of iron ion transmembrane transport (2); negative regulation of zinc ion transmembrane transport (1); negative regulation of potassium ion transmembrane transport (6); negative regulation of sodium ion transmembrane transport (5); negative regulation of calcium ion transmembrane transport (8)
